autosomal recessive dyskeratosis congenita 6
Homo sapiens, Alliance of Genome Resources disease annotations

A dyskeratosis congenita that has material basis in an autosomal recessive mutation of the PARN gene on chromosome 16p13.12.

Identifier: DOID:0070024
Synonyms: DKCB6
Parent terms: is a Autosomal Recessive Dyskeratosis Congenita
Evidence codes: IAGP association of genotype and phenotype

Associated genes (1):
- PARN (poly(A)-specific ribonuclease): implicated, IAGP
